# Elevated expression in T-cells (cell type (protein)) (part 2 of 2)

Organism: Homo sapiens
Source: Human Protein Atlas

Genes, continued:
- TUBGCP5: (cell type enhanced, 423585.6 Intensity)
- ACAN: (group enriched, 40758665.9 Intensity)
- CCL21: (group enriched, 178922.1 Intensity)
- DDX39A (DExD-box helicase 39A): (cell type enhanced, 9170680.6 Intensity)
- POLL: (cell type enhanced, 163725.6 Intensity)
- LBH (LBH regulator of Wnt signaling pathway): (group enriched, 15174.5 Intensity)
- RBBP6: (cell type enhanced, 2480606.7 Intensity)
- H1-5: (cell type enhanced, 649649032.1 Intensity)
- HAUS4: (cell type enhanced, 2223586.9 Intensity)
- CD3E: (cell type enriched, 23322027.7 Intensity)
- SAMD9L: (group enriched, 1024136.5 Intensity)
- PCDHB2: (group enriched, 2366362.8 Intensity)
- MRFAP1: (cell type enhanced, 202645.0 Intensity)
- ATG101: (cell type enhanced, 451688.4 Intensity)
- PAX5 (paired box 5): (group enriched, 2151813.4 Intensity)
- PGGHG: (group enriched, 36863.0 Intensity)
- RGS10 (regulator of G protein signaling 10): (cell type enhanced, 4796454.6 Intensity)
- EPSTI1: (group enriched, 263826.7 Intensity)
- ZNF668: (group enriched, 199443.3 Intensity)
- CCNH: (cell type enhanced, 3167421.1 Intensity)
- H2BC26: (cell type enhanced, 1638398.6 Intensity)
- ARL14EP: (cell type enhanced, 501939.3 Intensity)
- CTCF: (cell type enhanced, 3101418.8 Intensity)
- LPAR1: (cell type enhanced, 1096701.4 Intensity)
- NOL12: (cell type enhanced, 780749.9 Intensity)
- DNMT1: (cell type enhanced, 20039050.2 Intensity)
- BIRC3: (cell type enriched, 256451.1 Intensity)
- IGHMBP2: (cell type enhanced, 898273.0 Intensity)
- GZMK: (cell type enriched, 4380419.0 Intensity)
- TNFSF13B (TNF superfamily member 13b): (cell type enriched, 107355.3 Intensity)
- C12orf43 (chromosome 12 open reading frame 43): (cell type enhanced, 1259422.6 Intensity)
- IGFLR1: (group enriched, 412960.5 Intensity)
- KATNAL2: (group enriched, 15799162.9 Intensity)
- PRKCQ: (cell type enhanced, 2117615.1 Intensity)
- GRHL1: (cell type enhanced, 400212.4 Intensity)
- TOX: (cell type enriched, 176178.2 Intensity)
- CBX7: (cell type enhanced, 3151804.5 Intensity)
- DAXX: (group enriched, 2445626.6 Intensity)
- SIPA1: (group enriched, 23645747.0 Intensity)
- SAMHD1: (cell type enhanced, 412667765.9 Intensity)
- ALMS1: (group enriched, 10322273.9 Intensity)
- RILPL2: (group enriched, 1149542.7 Intensity)
- COTL1: (group enriched, 158045020.8 Intensity)
- DOCK2 (dedicator of cytokinesis 2): (group enriched, 79988084.0 Intensity)
- HSH2D: (cell type enriched, 479869.4 Intensity)
- POLR2D: (cell type enhanced, 1433139.6 Intensity)
- CST7: (group enriched, 288564.9 Intensity)
- CR2: (group enriched, 6230269.4 Intensity)
- CA5B: (cell type enhanced, 5930814.3 Intensity)
- DCP2: (cell type enhanced, 245653.1 Intensity)
- UTP3: (cell type enhanced, 2177075.0 Intensity)
- TCEANC2: (group enriched, 32443.1 Intensity)
- RNF213: (cell type enhanced, 176203437.5 Intensity)
- DEF6: (cell type enhanced, 33720546.2 Intensity)
- BTBD17: (group enriched, 3555188.8 Intensity)
- TAF13: (group enriched, 406235.9 Intensity)
- HMGN4: (cell type enriched, 3294177.4 Intensity)
- GPA33: (group enriched, 26437.6 Intensity)
- SMG9: (cell type enhanced, 1875917.1 Intensity)
- CBFA2T3: (group enriched, 172215.2 Intensity)
- GRK3: (cell type enhanced, 972594.5 Intensity)
- TRANK1: (cell type enhanced, 5158913.1 Intensity)
- GRK5: (cell type enhanced, 904358.6 Intensity)
- CAAP1: (cell type enhanced, 386155.6 Intensity)
- ZRANB2: (cell type enhanced, 7095403.5 Intensity)
- RASGRF2: (group enriched, 7353590.4 Intensity)
- EHMT2: (cell type enhanced, 1985659.8 Intensity)
- MED6: (group enriched, 890976.9 Intensity)
- CD226: (cell type enriched, 105687.3 Intensity)
- GZMA: (cell type enhanced, 14009465.5 Intensity)
- ICAM2: (cell type enhanced, 288677.7 Intensity)
- ITGAX: (cell type enhanced, 8043213.9 Intensity)
- BCL2L12: (cell type enhanced, 11787.0 Intensity)
- SH3BP1: (group enriched, 16848454.2 Intensity)
- MOGAT2: (cell type enriched, 49610.3 Intensity)
- VMAC: (group enriched, 964420.8 Intensity)
- PAIP2: (group enriched, 463800.9 Intensity)
- TRADD: (cell type enhanced, 18027414.9 Intensity)
- NUBP1: (group enriched, 126554.8 Intensity)
- DDX47: (cell type enhanced, 12230018.8 Intensity)
- ZBP1: (group enriched, 712586.5 Intensity)
- NABP1: (cell type enhanced, 224786.9 Intensity)
- SLC29A3: (group enriched, 1201231.1 Intensity)
- TOX4: (group enriched, 434868.6 Intensity)
- RASSF5: (cell type enhanced, 8609449.7 Intensity)
- MAP3K7: (cell type enhanced, 1690407.5 Intensity)
- MX2: (group enriched, 19732958.7 Intensity)
- TAPBPL: (cell type enhanced, 1967048.8 Intensity)
- UIMC1: (cell type enhanced, 1095617.2 Intensity)
- MAP3K9: (group enriched, 126134.0 Intensity)
- CGGBP1: (cell type enhanced, 13056499.6 Intensity)
- TCL1A: (group enriched, 3107687.6 Intensity)
- DGKA: (cell type enhanced, 50288830.8 Intensity)
- ZFP36L2: (cell type enhanced, 587592.7 Intensity)
- ISG20: (cell type enhanced, 4670679.2 Intensity)
- SP1: (cell type enhanced, 1519658.4 Intensity)
- P2RX6: (cell type enriched, 46320.3 Intensity)
- SARNP: (cell type enhanced, 54194644.8 Intensity)
- RGS14: (cell type enhanced, 4153829.3 Intensity)
- UTP23: (cell type enhanced, 1257683.4 Intensity)
- OAS3 (2'-5'-oligoadenylate synthetase 3): (cell type enhanced, 19202429.4 Intensity)
- SP110: (cell type enhanced, 3825435.6 Intensity)
- HEATR6: (cell type enhanced, 1909254.0 Intensity)
- CCR5: (cell type enriched, 7391.4 Intensity)
- RASA2: (cell type enhanced, 5622028.3 Intensity)
- MCUB: (cell type enhanced, 329011.7 Intensity)
- TRAF3IP3: (group enriched, 28655631.5 Intensity)
- IFI44: (group enriched, 123648.5 Intensity)
- USB1: (cell type enriched, 95827.6 Intensity)
- ADAT1: (group enriched, 1855135.5 Intensity)
- ZNF276: (cell type enriched, 622939.3 Intensity)
- NFKB2: (cell type enhanced, 23230565.2 Intensity)
- LYSMD2: (cell type enhanced, 2829497.0 Intensity)
- HPS3 (HPS3 biogenesis of lysosomal organelles complex 2 subunit 1): (cell type enhanced, 1018722.4 Intensity)
- CEP250: (group enriched, 5120257.9 Intensity)
- BUD23: (cell type enriched, 1312023.5 Intensity)
- PIK3CG: (group enriched, 1676384.4 Intensity)
- CDKN2AIP: (cell type enhanced, 17239844.8 Intensity)
- CARD16: (group enriched, 1406275.7 Intensity)
- PHRF1: (cell type enhanced, 2642652.5 Intensity)
- KRR1: (cell type enhanced, 32785559.5 Intensity)
- PEX16: (group enriched, 544261.9 Intensity)
- PAXX: (cell type enhanced, 8195659.9 Intensity)
- BCL2: (cell type enhanced, 1795258.1 Intensity)
- SNIP1: (cell type enhanced, 475717.5 Intensity)
- SH2D2A (SH2 domain containing 2A): (cell type enriched, 2679995.8 Intensity)
- TAF1B: (cell type enriched, 249448.3 Intensity)
- PDCD7: (group enriched, 636579.9 Intensity)
- SNU13: (cell type enhanced, 75373240.6 Intensity)
- NCKAP1L: (group enriched, 16081589.0 Intensity)
- PKD2L1: (group enriched, 755209.9 Intensity)
- MIER3: (cell type enhanced, 27892.8 Intensity)
- CCDC183: (group enriched, 435291.8 Intensity)
- RASGRF1: (cell type enhanced, 3246261.6 Intensity)
- LDB2: (group enriched, 210262.9 Intensity)
- CBX8 (chromobox 8): (cell type enriched, 1736108.7 Intensity)
- FCER2: (group enriched, 423983.8 Intensity)
- IRF2: (group enriched, 1721909.2 Intensity)
- HMCN2: (group enriched, 1209032.5 Intensity)
- MEOX2: (group enriched, 313823.6 Intensity)
- TRAV12-2 (T cell receptor alpha variable 12-2): (cell type enriched, 440183.9 Intensity)
- MNT: (cell type enhanced, 111818.1 Intensity)
- S1PR2: (group enriched, 209184.5 Intensity)
- THEMIS2: (group enriched, 13555133.7 Intensity)
- NIFK: (cell type enhanced, 8282240.7 Intensity)
- RESF1: (group enriched, 34855.4 Intensity)
- XPR1: (group enriched, 413869.2 Intensity)
- ARMC5: (group enriched, 357394.3 Intensity)
- LY9: (cell type enriched, 404826.8 Intensity)
- BCL7C: (cell type enhanced, 794563.5 Intensity)
- PPWD1: (cell type enhanced, 3624483.2 Intensity)
- TAP2: (cell type enhanced, 37450295.7 Intensity)
- PLD4: (group enriched, 528311.6 Intensity)
- ALKBH5: (cell type enhanced, 3751780.3 Intensity)
- LAT2: (group enriched, 68004.8 Intensity)
- BCL2L11: (cell type enhanced, 11456080.3 Intensity)
- FAM107B: (cell type enhanced, 8077569.7 Intensity)
- IL4I1 (interleukin 4 induced 1): (cell type enhanced, 12747562.8 Intensity)
- SCNM1: (group enriched, 141849.2 Intensity)
- AKNA: (group enriched, 4758078.0 Intensity)
- PYHIN1: (cell type enriched, 5307837.2 Intensity)
- KLHDC4: (cell type enhanced, 1594995.2 Intensity)
- PRKX: (cell type enriched, 440946.3 Intensity)
- ARID5B: (cell type enhanced, 254011.7 Intensity)
- CMA1: (cell type enhanced, 79722011.7 Intensity)
- TCOF1: (cell type enhanced, 52462674.6 Intensity)
- CDK11A (cyclin dependent kinase 11A): (cell type enhanced, 384829.2 Intensity)
- RMI2: (cell type enriched, 123182.7 Intensity)
- IGKV1-6: (cell type enhanced, 4263268.3 Intensity)
- ARHGAP45: (group enriched, 38556962.9 Intensity)
- WBP4: (group enriched, 334188.2 Intensity)
- ETS1: (cell type enriched, 1702171.5 Intensity)
- BAG4: (cell type enhanced, 1096367.8 Intensity)
- DTX4: (group enriched, 659876.1 Intensity)
- TMEM41B: (cell type enhanced, 4180355.2 Intensity)
- PLEK: (group enriched, 15237312.7 Intensity)
- NCAPD3: (group enriched, 556404.4 Intensity)
- CD2: (group enriched, 1752901.7 Intensity)
- CASP2: (cell type enhanced, 241120.4 Intensity)
- JUNB: (cell type enhanced, 475174.5 Intensity)
- TMEM131L (transmembrane 131 like): (cell type enhanced, 271274.1 Intensity)
- DYRK2 (dual specificity tyrosine phosphorylation regulated kinase 2): (group enriched, 4252669.0 Intensity)
- CIRSR: (cell type enriched, 3022867.1 Intensity)
- WIPF1: (group enriched, 26414051.6 Intensity)
- CENPB: (cell type enhanced, 3468975.8 Intensity)
- SH2D3C: (cell type enhanced, 2304060.0 Intensity)
- RFFL: (cell type enriched, 24770.4 Intensity)
- PNRC2: (cell type enriched, 63647.1 Intensity)
- HLF: (cell type enriched, 16569.9 Intensity)
- ZNF708 (zinc finger protein 708): (group enriched, 17606.2 Intensity)
- PPP2R1B: (cell type enhanced, 10223694.8 Intensity)
- PTPN2: (cell type enhanced, 839423.6 Intensity)
- LY75: (cell type enhanced, 5685964.4 Intensity)
- GBP5: (group enriched, 35918745.7 Intensity)
- TRAV12-1: (cell type enriched, 56189.8 Intensity)
- IRF8: (group enriched, 17569746.5 Intensity)
- LYAR: (cell type enhanced, 2419414.9 Intensity)
- PTPRE: (cell type enhanced, 10914485.6 Intensity)
- JUND (JunD proto-oncogene, AP-1 transcription factor subunit): (group enriched, 159007.0 Intensity)
- DIMT1: (cell type enhanced, 7424535.8 Intensity)
- RNASEH2C: (cell type enhanced, 8824238.2 Intensity)
- SIGLEC10 (sialic acid binding Ig like lectin 10): (group enriched, 132902.4 Intensity)
- RCAN3: (cell type enhanced, 45707.4 Intensity)
- GCFC2: (cell type enhanced, 2847777.0 Intensity)
- SAMSN1: (group enriched, 1380133.9 Intensity)
- DOCK10: (cell type enhanced, 21947715.6 Intensity)
- MED15: (cell type enhanced, 1432443.0 Intensity)
- POU2AF1: (group enriched, 924368.2 Intensity)
- TRIM22: (cell type enhanced, 12452587.7 Intensity)
- C11orf58: (cell type enhanced, 4202851.8 Intensity)
- DEAF1 (DEAF1 transcription factor): (cell type enhanced, 89287.2 Intensity)
- DOCK11: (group enriched, 18285857.1 Intensity)
- EOMES: (cell type enriched, 811458.5 Intensity)
- MED22: (cell type enhanced, 1178414.3 Intensity)
- DNMBP: (group enriched, 3624036.7 Intensity)
- KRT85: (group enriched, 972364.7 Intensity)
- WDFY4: (group enriched, 26225715.6 Intensity)
- GIMAP4: (group enriched, 139945519.1 Intensity)
- ENGASE: (cell type enhanced, 4424416.1 Intensity)
- TAF1: (cell type enhanced, 226132.1 Intensity)
- ZNF654: (cell type enriched, 1500661.0 Intensity)
- ZKSCAN8: (group enriched, 122611.6 Intensity)
- ARL6IP6: (cell type enhanced, 1198240.8 Intensity)
- SERF2: (group enriched, 486593.0 Intensity)
- LAX1 (lymphocyte transmembrane adaptor 1): (cell type enriched, 502756.1 Intensity)
- SP140L: (cell type enhanced, 275997.4 Intensity)
- GTF2B: (cell type enhanced, 11913704.7 Intensity)
- SPOUT1: (cell type enhanced, 4976958.8 Intensity)
- HECTD2: (group enriched, 29990.8 Intensity)
- ANO3: (group enriched, 36139.8 Intensity)
- ITPKB: (cell type enhanced, 1603645.8 Intensity)
- ANAPC10: (cell type enhanced, 111841.0 Intensity)
- SERPINB9: (group enriched, 121003926.9 Intensity)
- NLRC5: (group enriched, 459327.0 Intensity)
- TPK1: (group enriched, 17422.6 Intensity)
- GMEB2: (cell type enhanced, 2423374.6 Intensity)
- PRKCH: (cell type enhanced, 5947660.9 Intensity)
- WHR1: (cell type enhanced, 410719.1 Intensity)
- FOXP3: (group enriched, 142467.4 Intensity)
- LCK: (group enriched, 39283698.3 Intensity)
- CCNQ: (group enriched, 12787.4 Intensity)
- CRTC2 (CREB regulated transcription coactivator 2): (cell type enhanced, 1943014.0 Intensity)
- ZNF594: (cell type enriched, 11243.2 Intensity)
- PTPRB (protein tyrosine phosphatase receptor type B): (group enriched, 1668764.6 Intensity)
- RRP15: (cell type enhanced, 3283897.8 Intensity)
- USP38: (group enriched, 234688.5 Intensity)
- ZBTB35: (group enriched, 558353.1 Intensity)
- RUNX3: (group enriched, 20853340.7 Intensity)
- PTPRCAP (protein tyrosine phosphatase receptor type C associated protein): (group enriched, 21258211.8 Intensity)
- ING5: (group enriched, 535413.5 Intensity)
- UTP14A: (cell type enhanced, 6582935.8 Intensity)
- JAK1: (cell type enhanced, 6107487.4 Intensity)
- RNF168: (cell type enriched, 142562.2 Intensity)
- CENPA: (cell type enhanced, 1257211.1 Intensity)
- CETP: (group enriched, 2096608.8 Intensity)
- WDR89: (group enriched, 959934.1 Intensity)
- IREB2: (cell type enhanced, 819250.9 Intensity)
- CCL19: (group enriched, 110664.7 Intensity)
- CABIN1: (cell type enhanced, 542864.1 Intensity)
- AIM2: (group enriched, 1271045.6 Intensity)
- RINL: (cell type enhanced, 158522.1 Intensity)
- ABCC3: (group enriched, 1231682.6 Intensity)
- FERMT3: (group enriched, 241020496.5 Intensity)
- PRMT7: (group enriched, 337949.4 Intensity)
- CCSER2: (cell type enriched, 11246.7 Intensity)
- STN1: (cell type enhanced, 681425.5 Intensity)
- CST6: (group enriched, 991081.4 Intensity)
- CCDC59: (cell type enhanced, 2051796.6 Intensity)
- TIFA: (cell type enhanced, 1579962.3 Intensity)
- ZNF646: (group enriched, 20168.2 Intensity)
- LRCH1 (leucine rich repeats and calponin homology domain containing 1): (group enriched, 1510807.6 Intensity)
- MX1: (group enriched, 33025169.5 Intensity)
- CD79B: (group enriched, 526240.1 Intensity)
- TMEM102: (cell type enhanced, 2939454.8 Intensity)
- TNFAIP3: (group enriched, 741498.0 Intensity)
- ACOD1: (cell type enriched, 38952.7 Intensity)
- PARVG: (cell type enhanced, 9081469.1 Intensity)
- CCDC61: (group enriched, 5481260.1 Intensity)
- NUSAP1: (group enriched, 1265142.1 Intensity)
- PRIM1: (group enriched, 716122.1 Intensity)
- EMB: (group enriched, 412665.5 Intensity)
- DFFB: (cell type enhanced, 501354.2 Intensity)
- RDH8: (cell type enriched, 36723.5 Intensity)
- ZNF512B: (cell type enhanced, 731141.8 Intensity)
- ZCCHC7: (cell type enriched, 79015.6 Intensity)
- APOBEC3F: (cell type enhanced, 10254021.3 Intensity)
- NSMCE4A: (cell type enhanced, 895960.7 Intensity)
- LPAR2: (cell type enhanced, 383780.3 Intensity)
- CTSW: (cell type enriched, 948384.7 Intensity)
- KANSL1: (cell type enhanced, 163307.4 Intensity)
- PIK3R1 (phosphoinositide-3-kinase regulatory subunit 1): (cell type enhanced, 33402220.2 Intensity)
- CYP1B1 (cytochrome P450 family 1 subfamily B member 1): (group enriched, 356932.9 Intensity)
- CD22: (group enriched, 2061809.7 Intensity)
- SNRNP27: (cell type enhanced, 2710622.8 Intensity)
- ORAI1: (group enriched, 1290261.4 Intensity)
- CARD8: (group enriched, 2215114.7 Intensity)
- MICAL1: (cell type enhanced, 26311167.5 Intensity)
- DHX8: (cell type enhanced, 2698881.3 Intensity)
- CD84: (group enriched, 433540.7 Intensity)
- KL: (cell type enriched, 2578266.1 Intensity)
- PRIM2: (cell type enhanced, 888050.6 Intensity)
- FNBP1: (cell type enhanced, 81229230.1 Intensity)
- RGS19: (group enriched, 3062789.3 Intensity)
- CD3D: (cell type enriched, 5952152.0 Intensity)
- PHF11: (cell type enriched, 561369.5 Intensity)
- ARHGAP25: (group enriched, 57991148.2 Intensity)
- PLEKHF1: (cell type enhanced, 5294334.3 Intensity)
- DUS1L: (cell type enhanced, 183437.8 Intensity)
- GMFG: (group enriched, 31845303.5 Intensity)
- GSE1: (group enriched, 1477434.6 Intensity)
- ERCC4: (cell type enhanced, 858843.9 Intensity)
- SPSB1: (cell type enriched, 271208.1 Intensity)
- PIK3R5: (cell type enriched, 795264.0 Intensity)
- ARHGAP4: (group enriched, 25949797.7 Intensity)
- GNB1L: (cell type enhanced, 624747.4 Intensity)
- ARHGAP30 (Rho GTPase activating protein 30): (group enriched, 16739923.8 Intensity)
- ABRACL: (cell type enhanced, 2408914.1 Intensity)
- GABPB2: (cell type enriched, 16621.2 Intensity)
- NFYB (nuclear transcription factor Y subunit beta): (cell type enhanced, 524596.9 Intensity)
- SLC10A4: (cell type enriched, 22849.7 Intensity)
- CYTH1: (group enriched, 1206299.4 Intensity)
- RSRC1: (cell type enhanced, 948473.9 Intensity)
- JADE2: (cell type enhanced, 397494.8 Intensity)
- UBASH3A: (cell type enriched, 3172630.4 Intensity)
- HLA-DOA: (group enriched, 3743883.8 Intensity)
- NECAP2: (cell type enhanced, 8973662.8 Intensity)
- RNF2: (cell type enhanced, 3972183.0 Intensity)
- DHX33: (cell type enhanced, 317467.8 Intensity)
- NIP7: (cell type enhanced, 7827464.3 Intensity)
- YEATS4: (cell type enriched, 2161339.9 Intensity)
- CD244: (cell type enriched, 379474.3 Intensity)
- TRBV7-2 (T cell receptor beta variable 7-2): (cell type enriched, 82692.7 Intensity)
- MYO1F: (cell type enhanced, 35777609.4 Intensity)
- PNISR (PNN interacting serine and arginine rich protein): (cell type enhanced, 2079697.9 Intensity)
- HIRIP3: (cell type enhanced, 535852.6 Intensity)
- NLRP1 (NLR family pyrin domain containing 1): (group enriched, 1036618.7 Intensity)
- RFX5: (cell type enhanced, 2828541.5 Intensity)
- KRT32: (cell type enriched, 15264413.8 Intensity)
- CEP85L: (cell type enhanced, 29440.8 Intensity)
- SNN: (cell type enhanced, 1007639.9 Intensity)
- DDX21: (cell type enhanced, 39136532.2 Intensity)
- AATF: (cell type enhanced, 2924965.6 Intensity)
- GIMAP7: (group enriched, 13564588.6 Intensity)
- UBP1: (cell type enhanced, 1018397.6 Intensity)
- RASAL3: (cell type enhanced, 55677052.0 Intensity)
- TAF5: (cell type enhanced, 1441279.9 Intensity)
- LIPT2: (cell type enhanced, 6039965.6 Intensity)
- EVI2B: (cell type enhanced, 3599464.4 Intensity)
- KAT6A: (cell type enhanced, 1065584.1 Intensity)
- STK17B (serine/threonine kinase 17b): (cell type enhanced, 2496013.5 Intensity)
- RPS19BP1: (cell type enhanced, 5246365.6 Intensity)
- KRT36: (group enriched, 1525355.7 Intensity)
- GPR68: (group enriched, 856310.1 Intensity)
- TRIM65: (cell type enhanced, 2077391.3 Intensity)
- ATXN7: (cell type enriched, 77201.2 Intensity)
- SH2D1A: (cell type enriched, 8359141.8 Intensity)
- ITGB7: (group enriched, 831251.8 Intensity)
- LRRC14: (cell type enhanced, 2639356.6 Intensity)
- NCOA6: (group enriched, 493211.1 Intensity)
- NOB1: (cell type enhanced, 1124668.1 Intensity)
- TENT2: (cell type enhanced, 695296.8 Intensity)
- ZMIZ1: (cell type enhanced, 4294416.0 Intensity)
- ZBTB1: (cell type enhanced, 469122.3 Intensity)
- USHBP1: (cell type enhanced, 161719.8 Intensity)
- NOP53: (cell type enhanced, 1116548.7 Intensity)
- CFAP58: (group enriched, 3605351.7 Intensity)
- KDM1B: (cell type enhanced, 4338473.6 Intensity)
- KCTD17: (group enriched, 217904.0 Intensity)
- SLAMF1: (group enriched, 1085920.4 Intensity)
- POLE3: (cell type enhanced, 5381767.3 Intensity)
- STAT4: (cell type enriched, 3860718.1 Intensity)
- MCL1: (group enriched, 113571.3 Intensity)
- ANKS6: (cell type enhanced, 1555197.9 Intensity)
- DAPP1: (cell type enhanced, 814906.0 Intensity)
- FYB1: (cell type enhanced, 40603849.9 Intensity)
- PRKACB: (group enriched, 3002971.4 Intensity)
- ID3: (group enriched, 234459.6 Intensity)
- MS4A1: (cell type enhanced, 3121050.8 Intensity)
- CYTIP: (cell type enriched, 1487216.3 Intensity)
- TERF2: (cell type enhanced, 4043073.9 Intensity)
- RASSF1: (group enriched, 889871.8 Intensity)
- KLF11: (group enriched, 38198.6 Intensity)
- C9orf50: (group enriched, 213061.5 Intensity)
- PIK3CD: (group enriched, 15933279.5 Intensity)
- SINHCAF: (group enriched, 327128.5 Intensity)
- TRAV29DV5 (T cell receptor alpha variable 29/delta variable 5): (cell type enriched, 7428.8 Intensity)
- CWC25: (cell type enriched, 110532.6 Intensity)
- MAP4K2: (cell type enhanced, 3060092.7 Intensity)
- TRAV13-2: (cell type enriched, 335153.2 Intensity)
- TAF8: (group enriched, 248057.1 Intensity)
- ABCA7: (cell type enhanced, 302304.8 Intensity)
- PLEKHG2: (cell type enhanced, 99958.4 Intensity)
- CREB1: (cell type enhanced, 13798318.7 Intensity)
- CORO1A (coronin 1A): (cell type enhanced, 837717643.1 Intensity)
- SH3BP2: (cell type enhanced, 25168178.2 Intensity)
- PGR: (group enriched, 9506148.5 Intensity)
- ZAP70: (cell type enriched, 45402906.1 Intensity)
- ATAD2: (group enriched, 863869.4 Intensity)
- C16orf54: (group enriched, 270063.3 Intensity)
- DOK3: (group enriched, 6337818.1 Intensity)
- GIMAP8: (group enriched, 22377222.0 Intensity)
- KMT2E: (cell type enriched, 196919.9 Intensity)
- IKZF2: (cell type enriched, 315836.3 Intensity)
- KAT8: (cell type enhanced, 1434582.5 Intensity)
- GRAP: (group enriched, 16038376.8 Intensity)
- RASGRP1: (group enriched, 433981.1 Intensity)
- PRDM10: (group enriched, 748263.5 Intensity)
- ADGRE5: (group enriched, 8574362.8 Intensity)
- MGA: (cell type enhanced, 622160.0 Intensity)
- PLCB2: (group enriched, 3526385.4 Intensity)
- RASGRP3: (group enriched, 30067.5 Intensity)
- GTF2E1: (cell type enhanced, 885744.9 Intensity)
- CD7: (cell type enriched, 3171466.3 Intensity)
- EMG1: (cell type enhanced, 6518523.5 Intensity)
- TCEA1 (transcription elongation factor A1): (cell type enhanced, 24886146.4 Intensity)
- HLA-DOB: (cell type enhanced, 8227661.0 Intensity)
- C15orf40: (cell type enhanced, 330677.4 Intensity)
- OARD1: (cell type enriched, 3445972.7 Intensity)
- APOL3: (group enriched, 1436446.3 Intensity)
- SURF2: (cell type enriched, 3320838.2 Intensity)
- HCLS1 (hematopoietic cell-specific Lyn substrate 1): (group enriched, 65954274.1 Intensity)
- TULP1: (group enriched, 487603.9 Intensity)
- PPAN (peter pan homolog): (cell type enhanced, 6152594.5 Intensity)
- CLK4: (group enriched, 300105.8 Intensity)
- CACTIN (cactin, spliceosome C complex subunit): (cell type enhanced, 34171.9 Intensity)
- CHFR: (group enriched, 52356.7 Intensity)
- P2RY11: (group enriched, 7923.0 Intensity)
- PDS5A: (cell type enhanced, 32780549.8 Intensity)
- GBP2: (cell type enhanced, 8567980.5 Intensity)
- KRI1: (cell type enhanced, 9951629.6 Intensity)
- CNTRL: (group enriched, 4948647.2 Intensity)
- CCDC185: (cell type enriched, 237259.2 Intensity)
- DENND1C: (group enriched, 6529723.8 Intensity)
- SPMIP8: (cell type enriched, 100432.7 Intensity)
- MATK: (group enriched, 434480.4 Intensity)
- MAP3K6: (cell type enhanced, 1327198.6 Intensity)
- FNIP1: (group enriched, 1436122.9 Intensity)
- KIN: (cell type enhanced, 1060688.0 Intensity)
- TRIP4: (cell type enhanced, 6960651.0 Intensity)
- ITK: (cell type enriched, 933045.6 Intensity)
- DPF2: (cell type enhanced, 2634813.3 Intensity)
- LCP2: (cell type enhanced, 34253411.7 Intensity)
- C9orf78: (cell type enhanced, 3072212.1 Intensity)
- SP140: (group enriched, 2300229.3 Intensity)
- HSPBAP1: (group enriched, 299406.5 Intensity)
- H2AX: (cell type enhanced, 746892775.7 Intensity)
- POLA1: (cell type enhanced, 1568251.6 Intensity)
- ARHGEF6: (cell type enhanced, 18190770.4 Intensity)
- RALYL: (cell type enhanced, 32412184.9 Intensity)
- DOK2: (cell type enhanced, 16587704.0 Intensity)
- DDX24: (cell type enhanced, 38374278.4 Intensity)
- WAS: (group enriched, 46866642.0 Intensity)
- TLR6: (group enriched, 13825.8 Intensity)
- LSP1: (cell type enhanced, 46956091.5 Intensity)
- RRN3: (cell type enhanced, 364330.7 Intensity)
- RASA3: (cell type enhanced, 7232719.6 Intensity)
- MPEG1: (group enriched, 702313.5 Intensity)
- WRAP73: (group enriched, 3371162.5 Intensity)
- SIT1: (group enriched, 4471269.4 Intensity)
- ZNF335: (group enriched, 11534.0 Intensity)
- PLCG1: (cell type enhanced, 16233795.2 Intensity)
- TMIGD2: (cell type enriched, 580646.8 Intensity)
- P2RY8: (cell type enhanced, 162392.7 Intensity)
- ELL3: (cell type enhanced, 23187.1 Intensity)
- PPM1D: (group enriched, 9028.5 Intensity)
- GOLGA1: (cell type enhanced, 7022273.5 Intensity)
- ZC3H13: (cell type enhanced, 2166441.1 Intensity)
- ARHGEF3: (cell type enhanced, 60281.9 Intensity)
- CYB561D2: (cell type enhanced, 262865.8 Intensity)
- TBP: (cell type enhanced, 1793865.1 Intensity)
- ZNF831: (cell type enriched, 62827.9 Intensity)
- HNRNPCL2: (group enriched, 143547.6 Intensity)
- MIER1: (cell type enhanced, 3209829.3 Intensity)
- IFI16: (cell type enhanced, 65580079.5 Intensity)
- CYGB: (cell type enhanced, 6021040.7 Intensity)
- BCL3: (group enriched, 469390.6 Intensity)
- BCL9L: (cell type enhanced, 5604827.5 Intensity)
- SRCIN1 (SRC kinase signaling inhibitor 1): (cell type enriched, 99805275.2 Intensity)
- DUSP11: (group enriched, 1123080.1 Intensity)
- CD180: (group enriched, 989324.9 Intensity)
